Organism: Homo sapiens
Source: Enrichr library Rummagene signatures
Set type: gene sets mined from supplementary tables of open-access papers
Resource: https://rummagene.com/

Labelled up (14):
- VAMP7 (vesicle associated membrane protein 7)
- PRRC2B (proline rich coiled-coil 2B)
- PLIN3 (perilipin 3)
- MANSC1 (MANSC domain containing 1)
- BAHD1 (bromo adjacent homology domain containing 1)
- CPE (carboxypeptidase E)
- ELP3 (elongator acetyltransferase complex subunit 3)
- SERPINA3 (serpin family A member 3)
- COMMD3 (COMM domain containing 3)
- COL6A3 (collagen type VI alpha 3 chain)
- TMEM183A (transmembrane protein 183A)
- ARHGDIB (Rho GDP dissociation inhibitor beta)
- DAD1 (defender against cell death 1)
- TMEM183BP (transmembrane protein 183B, pseudogene)

Set: PMC8616761-41391 2021 364 MOESM9 ESM.xlsx-Geneset-docetaxel Up
Study: PMC8616761
